Cowpox virus CPXV123 protein (gene: CPXV123 CDS)
Homo sapiens, Enrichr library Virus-Host PPI P-HIPSTer 2020

Set type: human proteins that interact, or are predicted to interact, with a virus or viral protein
Resource: http://phipster.org/

Genes (38):
APP ATM BAG3 BRCA1 CDK2 CHD1 CHD1L CHD2 CHD4 DDX3X EIF4A3 ELAVL1 EP300 EP400 ERCC6L2 ESR1 GRB2 IGSF8 INO80 MAGOH PABPC1 PKM PSMD4 RB1 RBL1
RBL2 SMARCA4 SMARCA5 SMARCAD1 SMARCAL1 STAT1 TERF1 TERF2 VCP YWHAG YWHAQ YWHAZ ZRANB3
